Organism: Saccharomyces cerevisiae S288C
Source: Saccharomyces Genome Database phenotype annotations

Genes whose perturbation gives this phenotype (1):
- CCC1 (Ccc1p): null, classical genetics, SC PMID:28461400

Phenotype: metal resistance: decreased (iron dichloride)
Parent terms: is a metal resistance: decreased
